Relations of Homo sapiens SNX25 in MSigDB transcription factor motif sets, through Pathway Commons

SNX25 has its expression controlled by FOXA1; TCF3.